GO term: dehydrodolichyl diphosphate synthase complex
Species: Macaca mulatta
Database: Gene Ontology annotations
Description: A protein complex which is capable of dehydrodolichyl diphosphate synthase activity.
Identifier: GO:1904423
Parent terms: is a polyprenyl diphosphate synthase complex
Aspect: cellular component
Evidence codes: IBA biological aspect of ancestor; IEA electronic annotation

Genes annotated directly (2):
- DHDDS (dehydrodolichyl diphosphate synthase subunit): part of, IBA; IEA
- NUS1 (NUS1 dehydrodolichyl diphosphate synthase subunit): part of, IEA; IBA
